TATDN3
Homo sapiens, miEAA, NPInter mature

microRNAs (28):
hsa-miR-29b-2-5p, hsa-miR-505-3p, hsa-miR-182-3p, hsa-miR-301b-3p, hsa-miR-3129-5p, hsa-miR-199b-3p, hsa-miR-30a-3p, hsa-miR-550a-5p, hsa-miR-30d-3p, hsa-miR-562, hsa-miR-30e-3p, hsa-miR-27a-3p, hsa-miR-27b-3p, hsa-miR-4252, hsa-miR-3143, hsa-miR-125a-3p, hsa-miR-452-3p, hsa-miR-199a-3p, hsa-miR-539-5p, hsa-miR-520a-3p, hsa-miR-552-3p, hsa-miR-1236-3p, hsa-miR-4295, hsa-miR-520f-3p, hsa-miR-3170,
hsa-miR-876-3p, hsa-miR-759, hsa-miR-301a-3p
